regulation of protein metabolic process (GO:0051246)
Caenorhabditis elegans, WormEnrichr library GO Biological Process AutoRIF Predicted zscore

Set type: genes predicted for the term from their co-expression with genes already linked to it

Genes (200):
sma-9, unc-104, tax-6, tyra-3, nhr-88, twk-17, gnrr-4, dop-2, flp-1, lin-14, seb-3, olrn-1, hda-4, kvs-3, nlp-8, glb-24, mec-1, lite-1, F19C6.3, zfp-1, egl-10, Y53F4B.12, K09E4.4, unc-79, ida-1,
unc-16, lgc-56, nep-26, frm-8, unc-26, ZC581.9, nssp-70, cpna-5, ubc-17, exp-2, unc-53, grk-2, jnk-1, T28D6.5, DH11.5, unc-77, xbx-5, sol-1, srsy-2, aat-5, frpr-19, prhg-1, gar-2, aexr-3, acy-2,
egl-21, unc-7, egl-2, sul-2, tmem-132, apt-9, gar-1, unc-9, unc-31, tom-1, unc-10, kcnl-3, dgk-3, cmk-1, cah-6, mpz-1, dyn-1, arrd-6, F54C9.7, syd-1, pde-4, M02E1.1, twk-2, qui-1, unc-51,
C03H5.6, K02F2.5, cho-1, gpcp-1, ckk-1, glb-25, tbc-8, nca-2, H01G02.3, pghm-1, mgl-2, pkc-1, bug-1, gpa-7, cha-1, kcnl-1, daf-5, rbf-1, aex-3, F32B5.7, H10E21.5, tag-180, Y54G2A.26, Y106G6G.2, pdf-1,
dmsr-1, T12A7.2, nlp-14, dkf-2, pde-1, lev-10, gpa-3, unc-58, unc-25, rimb-1, M03C11.1, pdfr-1, fmil-1, unc-73, gbb-1, VM106R.1, F54G2.1, F20D6.8, trp-2, unc-18, sipa-1, clip-1, arcp-1, npr-18, F28E10.1,
dop-5, cdka-1, ncx-4, rab-3, unc-2, rga-6, ptl-1, nrsn-1, T04C9.1, nep-11, nlp-18, kin-1, unc-14, glr-5, npr-2, gfrl-1, gbb-2, pde-3, egl-8, K05F1.6, eat-4, unc-17, jip-1, abts-3, daf-37,
lin-59, camt-1, marc-5, dop-6, tpa-1, rgs-6, dgk-5, F21D12.3, zfh-2, nrx-1, che-7, dgk-1, nlp-13, scd-2, rpy-1, hif-1, cab-1, drn-1, ptp-3, ckr-2, mgl-3, cfi-1, flp-9, clh-2, dmsr-8,
sue-1, snt-3, snn-1, cest-19, unc-103, lgc-39, unc-80, ilcr-1, cal-4, amt-3, trk-1, sbt-1, madd-4, F10E7.9, plc-1, pll-1, mfsd-6, snt-4, unc-41, unc-13, W05H12.1, pitp-1, glc-3, zig-5, tba-5
